Rad51B-Rad51C-Rad51D-XRCC2 complex (GO:0033063)
Mus musculus, miEAA, GO Annotations indirect mature

microRNAs (59):
mmu-miR-362-3p, mmu-miR-467g, mmu-miR-743a-3p, mmu-miR-467f, mmu-miR-1195, mmu-miR-466i-3p, mmu-miR-297b-3p, mmu-miR-3110-5p, mmu-miR-3085-3p, mmu-miR-10a-5p, mmu-miR-128-3p, mmu-miR-148b-3p, mmu-miR-495-3p, mmu-miR-149-5p, mmu-miR-5135, mmu-miR-3064-5p, mmu-miR-466e-3p, mmu-miR-181b-5p, mmu-miR-328-3p, mmu-miR-543-3p, mmu-miR-743b-3p, mmu-miR-212-3p, mmu-miR-582-3p, mmu-miR-290a-5p, mmu-miR-466f-3p,
mmu-miR-329-3p, mmu-miR-669c-3p, mmu-miR-759, mmu-miR-466d-3p, mmu-miR-152-3p, mmu-miR-339-5p, mmu-miR-3470b, mmu-miR-3473c, mmu-miR-466q, mmu-miR-10b-5p, mmu-miR-3059-5p, mmu-miR-181d-5p, mmu-miR-6997-3p, mmu-miR-181a-5p, mmu-miR-3082-5p, mmu-miR-1192, mmu-miR-6715-3p, mmu-miR-181c-5p, mmu-miR-466a-3p, mmu-miR-665-3p, mmu-miR-5125, mmu-miR-669f-3p, mmu-miR-337-3p, mmu-miR-669m-3p, mmu-miR-1264-3p,
mmu-miR-3089-5p, mmu-miR-466n-3p, mmu-miR-1896, mmu-miR-292a-5p, mmu-miR-132-3p, mmu-miR-139-5p, mmu-miR-3073a-5p, mmu-miR-148a-3p, mmu-miR-804
